Curated Gene Ontology annotations of one organism
Evidence codes: EXP inferred from experiment; IDA direct assay; ISS sequence or structural similarity

cytoplasm (cellular component, GO:0005737)
- spt (Serine palmitoyltransferase): located in, EXP PMID:17557831

lignin catabolic process (biological process, GO:0046274)
- Q53353 (Lignostilbene-alpha,beta-dioxygenase isozyme I): involved in, IDA PMID:7763880; involved in, IDA
- lsdB (Lignostilbene-alpha,beta-dioxygenase isozyme III): involved in, IDA PMID:7763880

iron ion binding (molecular function, GO:0005506)
- Q53353: enables, IDA
- lsdB: enables, ISS

lignostilbene alpha beta-dioxygenase activity (molecular function, GO:0050054)
- Q53353: enables, IDA PMID:7763880; enables, IDA
- lsdB: enables, IDA PMID:7763880

serine C-palmitoyltransferase activity (molecular function, GO:0004758)
- spt: enables, EXP PMID:11279212; enables, EXP PMID:17557831; enables, EXP PMID:17559874

Organism: Sphingomonas paucimobilis
